Organism: Homo sapiens
Source: miEAA, miRPathDB Reactome mature

microRNAs (69):
hsa-miR-21-3p, hsa-miR-574-3p, hsa-miR-1-5p, hsa-miR-4720-3p, hsa-miR-193a-3p, hsa-miR-4528, hsa-miR-106a-5p, hsa-miR-4524a-5p, hsa-miR-653-5p, hsa-miR-4524b-5p, hsa-miR-4464, hsa-miR-199a-5p, hsa-miR-20a-5p, hsa-miR-3666, hsa-miR-3678-3p, hsa-miR-143-3p, hsa-miR-30a-3p, hsa-miR-152-3p, hsa-miR-200a-3p, hsa-miR-4260, hsa-miR-301a-3p, hsa-miR-194-5p, hsa-miR-133b, hsa-miR-7109-3p, hsa-miR-454-3p,
hsa-miR-429, hsa-miR-185-5p, hsa-miR-4724-5p, hsa-miR-29a-3p, hsa-miR-6763-3p, hsa-miR-30e-3p, hsa-miR-651-3p, hsa-miR-124-3p, hsa-miR-30d-3p, hsa-miR-224-5p, hsa-miR-27a-3p, hsa-miR-138-5p, hsa-miR-145-5p, hsa-miR-126-3p, hsa-miR-365a-3p, hsa-miR-130b-3p, hsa-miR-2861, hsa-miR-125a-5p, hsa-miR-1296-5p, hsa-miR-4295, hsa-miR-625-3p, hsa-miR-5572, hsa-miR-301b-3p, hsa-miR-206, hsa-miR-200b-3p,
hsa-miR-18a-5p, hsa-miR-323a-3p, hsa-miR-17-5p, hsa-miR-5191, hsa-miR-622, hsa-miR-221-3p, hsa-miR-125b-5p, hsa-miR-1199-3p, hsa-miR-22-3p, hsa-miR-146a-5p, hsa-miR-130a-3p, hsa-miR-200c-3p, hsa-miR-6716-5p, hsa-miR-155-5p, hsa-miR-20b-5p, hsa-miR-146b-5p, hsa-miR-4715-5p, hsa-miR-133a-5p, hsa-miR-4748

microRNA set: Signaling by Non-Receptor Tyrosine Kinases
